thiocyanate peroxidase activity
Bos taurus, Gene Ontology annotations

Catalysis of the reaction: thiocyanate + H2O2 + H+ = hypothiocyanous acid + H2O.

Identifier: GO:0036393
Parent terms: is a peroxidase activity
Aspect: molecular function
Evidence codes: IBA biological aspect of ancestor; IDA direct assay; IEA electronic annotation

Genes annotated directly (2):
- LPO (lactoperoxidase): enables, IDA PMID:5338806; IDA PMID:562752; IBA; IEA
- PXDN (peroxidasin): enables, IEA
